Cell type: Endothelial cell, Spleen, Colorectal Cancer
Species: Homo sapiens
Database: CellMarker 2.0
Cell Ontology: CL:0000115
Papers: Single-cell transcriptome analysis reveals tumor immune microenvironment heterogenicity and granulocytes enrichment in colorectal cancer liver metastases. Cancer letters 2019 (PMID 31610266)
Tissue: Spleen
Condition: Colorectal Cancer

Marker genes (2):
- CD34 (CD34 molecule): experiment (PMID 31610266)
- PECAM1 (platelet and endothelial cell adhesion molecule 1): reported as CD31; experiment (PMID 31610266)
